# non-photoreactive DNA repair

Organism: Arabidopsis thaliana
Source: Gene Ontology annotations
Aspect: biological process
Evidence codes: IMP mutant phenotype

A DNA repair process that is involved in repairing UV-induced DNA damage under non-photoreactivating conditions. The mechanism by which this repair process operates has not yet been completely elucidated.

Genes annotated directly (2):
- ERCC1 (nucleotide repair protein): acts upstream of or within, IMP PMID:9383080
- UVH3 (5'-3' exonuclease family protein): acts upstream of or within, IMP PMID:9383080

Identifier: GO:0010213
Synonyms: light-independent DNA repair
Parent terms: is a DNA repair
